ZNF614 (zinc finger protein 614)
Homo sapiens, ChEA3 tissue library, muscle

Content: genes co-expressed with the factor in samples of this tissue

Co-expressed genes (300):
ZNF649, LCORL, ZNF644, RBAK, ATF2, CEP97, CCNT1, ZNF134, TRIM33, ZMYM4, ERCC6L2, ARHGAP5, ZNF254, REST, MPHOSPH9, PPP4R2, WAPL, MFAP3, RC3H2, MARCHF7, PGGT1B, ZZZ3, FANCM, CTDSPL2, VPS54,
MATR3, CHML, ZNF606, RBM27, TMEM161B, USP37, LMBR1, PHF20L1, ZNF569, LEMD3, ZNF639, ARID2, ZNF776, MIER3, ZDBF2, BMPR1A, ZNF148, CCNT2, CEP295, QSER1, ZSCAN12, ZNF292, ZNF12, MTMR9, ZFYVE16,
PAPOLG, ZFP30, RLF, INTS2, CEP192, ALMS1, ZFR, TLK2, ZNF510, MTX3, ZNF260, ITCH, AQR, PIK3C3, ZNF484, ZMYM2, SLK, ZNF28, DMXL1, SPOPL, ZC3H14, CEP57, ZNF81, ZNF678, NPAT,
CREB1, ZNF451, PKN2, SPAST, IREB2, FBXO38, ZNF627, CPLANE1, DICER1, RO60, SP3, N4BP2, RBM12B, SMAD5, ZBTB35, PBRM1, SCAF11, TAOK1, ATAD2B, CDC14A, BCLAF1, MGA, SIKE1, ZNF518B, ZNF529,
KIAA1143, EPC2, ZNF195, PANK3, FOXN2, FAM135A, EPB41L5, MAPK6, PIK3CA, EDRF1, SEPSECS, ALS2, ZNF184, SF3B1, ZNF813, MRPL42, PHF3, ZNF84, CCDC88A, ZBTB41, MFN1, MTERF1, ZNF624, ALG10B, VIRMA,
DDX52, LRRC37A15P, SUV39H2, ZNF615, PIKFYVE, TASOR2, SENP1, RLIM, GAN, AHCTF1, TBC1D31, PHF14, PHIP, SENP6, TRMT5, ZNF525, DZIP3, LPGAT1, RSF1, ZNF800, NAA25, GSK3B, PPP6R3, LMBRD2, ERBIN,
BARD1, MAPK8, CNOT2, G3BP2, ZNF805, CMTR2, CLOCK, ZNF197, LIN54, ZNF24, SMARCAD1, ZNF701, SLC30A6, CAMSAP2, FBXO30, WDR89, PWWP2A, ANKRD17, ZNF613, SCLT1, PTAR1, LTN1, HEATR5B, ZDHHC17, DIP2B,
ZNF256, APLF, SMARCA5, DHX57, KIAA1958, ZKSCAN8, BDP1, ZNF121, MIB1, SYDE2, PPHLN1, ZNF772, MCM9, ZNF426, ARHGAP42, STRN, MBTD1, PALB2, AP5M1, ZNF417, CDC73, CDK8, SBNO1, POU2F1, ZNF286A,
ZNF33B, DCP2, USP34, CILK1, PTBP2, TET1, CHM, MALT1, MTHFD2L, WRN, ZNF790, BLTP3B, ZDHHC21, ZBTB37, ZNF543, ZNF770, LARP4, POLR2B, SELENOI, COG3, TOGARAM1, TOP2B, NUFIP2, ZNF43, ABHD13,
KLF12, ZNF573, NCBP1, RANBP2, UFL1, NFXL1, TPR, FER, KRAS, ZNF544, CAND1, PRMT9, CHD9, SENP5, GTF3C3, ZNF112, UBXN2B, MSH3, TET2, TNKS, RAPGEF6, GPATCH2L, ANGEL2, OTULIN, PEX13,
G3BP1, RP11-33B1.1, AFG2A, LRBA, ZNF124, ARFGEF1, ZNF518A, NAA35, PARP8, LCOR, USP46, TENT4B, DENND6A, BRWD1, KDM5A, IFT81, NF1, APC, EXOC5, BRAF, ATP7A, CEP128, NAA15, NUP58, ATR,
MAN1A2, PPP1R12A, ZNF611, FSBP, SCYL2, RB1CC1, ICE2, NSD3, DCAF16, RBMXL1, RAB11FIP2, ZNF660, NPHP3, PIAS1, CENPC, WDFY3, RSBN1, DYRK2, FUBP1, KBTBD6, ZNF322, TGS1, SRBD1, ZNF441, DOP1A
